Organism: Homo sapiens
Source: ChEA3 tissue library, fibroblast
Content: genes co-expressed with the factor in samples of this tissue

Co-expressed genes (300):
ATCAY ARHGAP8 CXADR GCNT2 WNK3 RAB11FIP4 SACK1F SET USP44 VASH2 BPTF TET1 ZNF121 NANOG TERF1 L1TD1 MYO5C ZFP42 JMJD1C SINHCAF GABRB3 FAM169A LCK FZD3 ADGRV1
CRIPTO CRIP3 FHDC1 PCDH11X LIN28A AASS FGFR2 LIN28B CORO2A POLR3G PRKX CECR2 RBM47 ESRP1 SALL4 RP11-255H23.2 PIM2 ZNF525 KLHL23 CCDC88C JARID2 IGF2BP1 TRIM71 GNG4 KNOP1
CAMKV SCG3 SNRPN MYCN B3GAT1 F11R TUNAR KIF21B PKIB TRIM24 GRK3 STRBP ZNF43 IQGAP2 POU2F1 MAL2 P2RY1 ANKRD18CP SALL2 KDF1 CHD7 NPM1 RABGAP1L PIF1 DPPA2
SORL1 VWDE PLEKHG4B AIF1L TESMIN IGDCC3 PCDHA10 ACVR2B GRID2 SYNE4 CCNB1IP1 ARID3B SH3GL3 TEX15 ZNF850 ADD2 LARP7 MBTD1 SEPHS1 CA14 CD24 TC2N SEMA6A PREX2 ADGRG2
NASP PTCD3 LLGL2 LDHB ZNF738 BEND4 RESF1 GULP1 EPHA1 RPL39L N4BP2 HSP90AB1 PLEKHH1 B3GALT1 VRTN RP11-313J2.1 LRIG2 AP1M2 FGF19 LRRC8B PHC1 ZNF681 HELLS PPAT TPTEP1
NKAIN1 GPR63 PHLPP1 SLC7A3 CCDC141 GINS1 GLDC ZNF141 DCP2 ATF7IP PSIP1 HMGCR IL17RD GRTP1 PROM1 KLKB1 PLCXD1 IGSF1 ARFGEF3 SOX13 TUBB2B LRRN1 ZNF462 XRCC2 CENPV
HOOK1 SYT6 SYT2 TMEM125 TAFA4 CERS4 EPCAM NLN ZNF204P PHF21B STK26 N4BP3 NR6A1 MAP7 ELAVL2 RANBP17 TCERG1 SRSF7 JADE1 RIMS2 PAIP2B FHIP1A HMGB3 ZNF714 RNF125
COBL MTF2 HLA-DOA FNBP1L CBLC UNC13A TTC9 IGSF21 IGF2BP3 ADCY2 RAB39A ZNF519 CALB1 SYT13 RP5-862P8.2 PAICS RP11-140C5.3 CGNL1 CNMD CACNA1B SP4 PRKCQ E2F5 CTNNA2 TMEM151B
SBK1 PLA2G3 ALOX12P2 BNIP3P9 WDR12 CBX2 RIMS4 ZNF826P NKX1-2 TDRP KDM6A CRABP1 UBN2 PGBD5 NLRP2 MYEF2 ZNF253 PROKR1 NLGN4X ORC2 PRDM14 CRIPTO3 ZDHHC22 ZNF724 GTF2H2
UGT8 ZSCAN2 SHPRH SLC39A10 MDN1 CCDC169 ZNF486 KCNQ2 FGFBP3 ALMS1 CDH3 BEND3 ZNF134 JPH1 PTPN4 ANKLE1 HSPD1 G3BP1 U2SURP DNMT3B SLFN13 NUDT10 SNX5 MAP3K9 DENND1C
MDM4 TMEM170A MYSM1 ZNF732 TCF15 TSSC2 HDAC2 ABRACL HPN ESCO1 KCNK5 NELL2 HOMER1 HTR7 ZNF814 ENTREP1 CHST4 PRODH DSC2 LRATD2 GRIP1 PAK6 NMRK2 ABHD12B CALN1
PPM1B OCLN ZNF675 ZNF93 TPD52 MRPL42 PTPRZ1 RAB3C ZMYM2 CHEK2 KLHDC7A APELA CNTNAP2 ZNF107 NAE1 RTKN2 DLGAP1 ZNF286A PAK1 ACAP1 TTYH1 CCM2L RYR2 GNAL SCNN1A

Transcription factor: ZNF195 (zinc finger protein 195)
